Organism: Mus musculus
Source: UniBind robust binding sites (part 5 of 5)
Method: ChIP-seq peaks with a well-placed motif match, within 1000 bases of a transcription start site; from most of the collection's experiments

Genes with a site, most supported first, continued:
Mtarc1, Gm37134, Gm26169, Gm37849, Gpatch2, Angel2, Ints7, Dtl, Slc30a1, 1700034H15Rik, ENSMUSG00000097416, ENSMUSG00000100872, Sertad4, Gm15867, Irf6, Lamb3, Mir29b-2, Gm21781, B430219N15Rik, Mir5104, Gm25410, Gm22546, Phactr2, Gm37299, Gm47770,
Reps1, Hebp2, Perp, Pex7, Gm33619, 4930455C13Rik, ENSMUSG00000090535, Raet1e, Rps12, Gm23130, Gm53002, Taar8b, Enpp1, Gm36908, Ptprk, Echdc1, ENSMUSG00000110830, Gm47445, Dse, Slc60a2a, Gm31992, ENSMUSG00000111665, Cdk19, Fig4, Ak9,
Ccdc162, Sec63, ENSMUSG00000111368, Mtres1, Gm48061, Gm5950, Gm47389, Hace1, Gm47644, ENSMUSG00000112175, Duxf3, Ddit4, Cdh23, Lrrc20, Gm28447, Kifbp, ENSMUSG00000105203, Gm26479, 4930543I11Rik, Rab36, Ggt1, Susd2, Gm5134, Slc19a1, Aire,
Gatd3a, ENSMUSG00000112224, Mier2, Tpgs1, Stk11, Pwwp3a, Apc2, Dot1l, Thop1, ENSMUSG00000090200, Ckap4, Nup37, Parpbp, Spic, Gm47591, Tmpo, ENSMUSG00000098662, Cfap54, Fgd6, Vezt, Gm49628, Gm16155, Gm48868, Mrpl42, Gm48427,
Gm33782, ENSMUSG00000094249, Gm48884, Gm18409, Gm35722, Slc6a15, Otogl, Gm36283, ENSMUSG00000112246, Atxn7l3b, ENSMUSG00000111883, Zfc3h1, Lyz1, Gm47480, Helb, ENSMUSG00000093030, ENSMUSG00000111926, Gm47582, Gm36208, Gm47862, Tsfm, Dtx3, F420014N23Rik, Myo1a, Zbtb39,
Spryd4, ENSMUSG00000118400, Cdk2, Dgka, Dnajc14, Gm31793, ENSMUSG00000082658, Eif4enif1, ENSMUSG00000084211, Morc2a, Tug1, Osbp2, Rnf215, Znrf3, Ccdc117, ENSMUSG00000083693, Ccm2, Gm24000, Ddc, Cobl, ENSMUSG00000085091, Pno1, Dnaaf10, Gm12035, Gm12036,
Commd1, ENSMUSG00000088010, ENSMUSG00000085665, Xpo1, Ahsa2, 1700030C12Rik, Gm47279, Gm12066, ENSMUSG00000086439, ENSMUSG00000032985, ENSMUSG00000065889, Gm22588, Gpr75, Gm12107, Cpeb4, Gm12108, Efcab9, Npm1, Spdl1, Nudcd2, Hmmr, Pttg1, Il12b, ENSMUSG00000092889, Flt4,
Cnot6, ENSMUSG00000092894, Mapk9, Zfp354c, Jade2, Xtbd1, Cdkl3, Rad50, Irf1, P4ha2, Gm24198, Lyrm7, Slc36a3os, Slc36a1, Galnt10, Sap30l, 2010001A14Rik, Gm12249, Gm12246, Or2t45, Arf1, Zkscan17, 4933439C10Rik, Pemt, Gid4,
Atpaf2, Tmem11, Map2k3, Gm12276, Ncor1, Cox10, ENSMUSG00000087497, Tmem220, Stx8, Cfap52, Pik3r5, Mfsd6l, Kcnab3os, Rnf227, Sox15, Mpdu1, Mir1934, Fgf11, Gabarap, Phf23, Slc16a11, Pfn1, Spag7, Rabep1, ENSMUSG00000094154,
Txndc17, 4933427D14Rik, Gm57849, ENSMUSG00000084599, P2rx1, Camkk1, 4732414G09Rik, Aspa, Rap1gap2, Mir6926, Tsr1, Wdr81, Cpd, ENSMUSG00000082550, Git1, Dhrs13, Dhrs13os, Poldip2, Vma12, Tmem97, Nlk, Lgals9, ENSMUSG00000081000, Rhot1, Rhbdl3,
C030013C21Rik, AA465934, Ccl9, Acaca, Ca4, Mir21a, Ypel2, ENSMUSG00000096205, ENSMUSG00000098641, ENSMUSG00000104896, Rnf43, ENSMUSG00000084796, Tspoap1, Dynll2, Mir378b, Gm22534, Cox11, Stxbp4, Tom1l1, Mrpl27, Xylt2, Gm11542, Tac4, Hoxb7, Hoxb6,
Gm11531, ENSMUSG00000081249, Sp6, Srcin1, Epop, Mllt6, Cisd3, Erbb2, Gm25106, Zpbp2, Psmd3, Med24, Gjd3, Krtap2-4, ENSMUSG00000086163, Klhl10, Nt5c3b, Kat2a, Retreg3, Tubg1, Gm11618, ENSMUSG00000065944, Dhx8, Mpp2, G6pc3,
Atxn7l3, Rundc3a, Gm25337, Eftud2, Dnaaf19, Dcakd, ENSMUSG00000085733, Nsf, Arf2, Gm11661, LOC115487808, Dcaf7, Ftsj3, Psmc5, 1810010H24Rik, Gm11656, Gm15642, Gm11683, Sox9, Mtnap1, Btbd17, ENSMUSG00000085651, Tmem94, Itgb4, Galk1,
Exoc7, Ube2o, Cygb, Snhg20, ENSMUSG00000088529, Mir6516, Gm11724, Dnah17, Cant1, Gm11747, Gm11748, Cbx4, Sgsh, Slc26a11, Rptor, ENSMUSG00000088670, Bahcc1, Nploc4, P4hb, Pcyt2, Hmga1b, Sectm1b, Gm11792, Asxl2, 1110002L01Rik,
ENSMUSG00000084597, Fkbp1b, ENSMUSG00000112723, Hs1bp3, Pum2, Smc6, Gen1, Gm48606, Lpin1, Slc66a3, Odc1, Gm22748, Cpsf3, ENSMUSG00000062352, Gm25821, Gm47705, Gm25408, Fam110c, Gm29541, Twist1, Gm34047, Gm46317, Tspan13, Crppa, ENSMUSG00000091007,
ENSMUSG00000113933, Gm18939, ENSMUSG00000112795, 1810007C17Rik, Eapp, Rpl21-ps3, Prpf39, Mgat2, Rpl36al, 5830428M24Rik, Cdkl1, ENSMUSG00000020992, ENSMUSG00000113302, Dact1, 4930404H11Rik, Lrrc9, D830013O20Rik, ENSMUSG00000112784, Sptb, Gphn, Gm48226, Gm30025, Ttc9, Numb, Pnma1,
ENSMUSG00000113776, Gm47447, Gm5436, ENSMUSG00000103301, 4732487G21Rik, Gm6566, Sptlc2, ENSMUSG00000106091, Ston2, Gm47998, Gm10433, Gm48296, Gm10432, Gm48383, Gm53034, Gm36756, Serpina11, Serpina3h, ENSMUSG00000021101, Gm19554, Gm27528, Gm47187, ENSMUSG00000114110, Gm266, Mark3,
2810029C07Rik, Coa8, Bag5, Ppp1r13b, Ighv1-53, Ighv1-64, Gm18340, ENSMUSG00000114030, ENSMUSG00000114091, Net1, Gm46401, Gm48889, Chrm3, Gm47404, Heatr1, Ero1b, B3galnt2, ENSMUSG00000113290, Gm48928, Mir466i, Yae1d1, Epdr1, ENSMUSG00000085331, H4c18, ENSMUSG00000106440,
H4c9, C230035I16Rik, Btn2a2, H3c8, ENSMUSG00000105109, H3c4, Gm11338, H1f2, Gmnn, Gpld1, ENSMUSG00000056257, A530084C06Rik, Foxf2, 1700018A04Rik, ENSMUSG00000098266, Serpinb9, Gm11383, Psmg4, ENSMUSG00000088573, Ly86, ENSMUSG00000100760, Gm47730, Gm40916, Riok1, Gm48056,
Mak, Phactr1, Rnf182, ENSMUSG00000113458, Kif13a, 4930471G24Rik, Gm25394, Fbxw17, S1pr3, Gm32834, Diras2, Auh, Gm2762, 4833439L19Rik, Tspan17, Gm47816, Mxd3, Lman2, Rgs14, F12, Ddx41, ENSMUSG00000114633, Fam193b, Tgfbi, Gm48176,
Spock1, Klhl3, Gkap1, Golm1, Spata31d1e, ENSMUSG00000113081, Fbp2, Gm47583, ENSMUSG00000089854, Slc35d2, 1810034E14Rik, Zfp455, Zfp459, ENSMUSG00000044081, Zfp85, Krabd5, 4930525G20Rik, Fastkd3, Mtrr, Srd5a1, Nsun2, ENSMUSG00000113796, Lpcat1, Tppp, Gm15912,
Exoc3, Gm47467, Gm48302, Rfesd, ENSMUSG00000114366, Arsk, Skic3, Gm31219, ENSMUSG00000096675, Arrdc3, Polr3g, Mblac2, Mir9-2, ENSMUSG00000102969, Spz1, Gm48730, F2rl2, Iqgap2, Sv2c, ENSMUSG00000100475, Gm48133, ENSMUSG00000113379, Gm48881, Enc1, ENSMUSG00000114425,
ENSMUSG00000114689, ENSMUSG00000062461, ENSMUSG00000114282, Map1b, Gm26559, Mccc2, Ccdc125, Gm37830, Pik3r1, Cd180, ENSMUSG00000096642, Lrrc70, Gm48457, Dimt1, Gapt, ENSMUSG00000086092, Gm48802, ENSMUSG00000114656, Gm48876, Dnase1l3, Thoc7, Gm48857, Gm48859, Or2t35, Gm47797,
Thrb, Anxa7, Ppp3cb, 1810062O18Rik, ENSMUSG00000099966, Chchd1, ENSMUSG00000097577, Vdac2, ENSMUSG00000114205, ENSMUSG00000114922, Gm35281, Actr8, Tkt, ENSMUSG00000090305, Gm18909, ENSMUSG00000115745, Bmpr1a, Styx, Gm37257, 4933425B07Rik, Gm49319, Cdkn3, 4930447J18Rik, ENSMUSG00000021846, Gm49120,
Tep1, Gm26782, ENSMUSG00000115312, Rnase12, Ang2, Mettl17, Gm22354, Gm8586, Hnrnpc, Gm43766, Mettl3, Or10g1b, Gm30214, Trav10n, Trav4-4-dv10, ENSMUSG00000115767, Emc9, Ctsg, Zmym5, Gm23593, Gm26440, Gm20430, Sap18, Mir3077, Fgf9,
Gm19716, 1700109G14Rik, Ebpl, Gm49298, Gm37820, Ints6, Mtmr9, Kif13b, Zfp395, Adra1a, ENSMUSG00000057913, ENSMUSG00000080432, Dock5, 9930012K11Rik, Pdlim2, Xpo7, Gm49164, Esd, Lrch1, Slc25a30, Gm48931, Gm49009, Kbtbd6, Gm49043, ENSMUSG00000098772,
Gm41230, Prr30, Tbc1d4, Fbxl3, Rbm26, Gpr180, ENSMUSG00000084476, Gpr18, Gpr183, Ptger4, ENSMUSG00000089250, ENSMUSG00000115840, Gm5468, Mir7212, Ankrd33b, Gm49300, ENSMUSG00000068964, Gm49215, Cct5, Atpsckmt, Nipal2, ENSMUSG00000115829, Rnf19a, Gm34150, ENSMUSG00000115127,
Gm15941, Eny2, Nudcd1, Rad21, Deptor, Gm49257, Mrpl13, Sntb1, Atad2, Fbxo32, Gm15943, Dnaaf11, Tg, Trappc9, Ago2, Dennd3, Gm6569, Ly6c2, Rhpn1, Gm9568, Pycr3, Gfus, Mroh1, Fbxl6, Slc52a2,
Rpl8, 1110038F14Rik, Gm26329, Tst, Mpst, Il2rb, Sstr3, Gm36738, ENSMUSG00000097085, Nol12, ENSMUSG00000116287, Gm49552, Cby1, Fam227a, Apobec3, LOC139637971, Grap2, Gm49512, Sgsm3, Slc25a17, Gm49406, Ep300, ENSMUSG00000080527, ENSMUSG00000103520, Gm22067,
Zc3h7b, A4galt, ENSMUSG00000116416, ENSMUSG00000115925, Lncppara, Ttc38, ENSMUSG00000089680, Shank3, Kif21a, Slc2a13, Lrrk2, Gxylt1, ENSMUSG00000116237, Ano6, 4833422M21Rik, Tmem106c, Pfkm, Rnd1, Gm34152, Wnt10b, Gm49437, ENSMUSG00000116506, Gm49442, Kcnh3, Mcrs1,
1700120C14Rik, Gm49474, Dip2b, Letmd1, ENSMUSG00000097827, Gm27209, Mir1941, Krt86, ENSMUSG00000115983, Krt8, Zfp740, Nckap1l, Mefv, ENSMUSG00000084304, Vasn, Nudt16l1, Gm16861, Carhsp1, Litafd, Cpped1, Mir193b, Rrn3, 2610318N02Rik, Ccdc116, Ydjc,
Klhl22, Hira, Mrpl40, Klhl6, Map6d1, ENSMUSG00000116913, Parl, Gm20615, Ephb3, Magef1, Tmem41a, Gm15651, Dnajb11, Tbccd1, Snord2, Gm49516, Gm31583, Gm4521, A230028O05Rik, Gm26569, Lrrc15, Bdh1, Gm15743, ENSMUSG00000116793, Gm24879,
Gm49713, Pigx, Cep19, Ubxn7, Dynlt2b, ENSMUSG00000116957, Muc20, Kalrn, Gm49730, Parp9, Rabl3, Gtf2e1, ENSMUSG00000097576, Poglut1, 4932412D23Rik, Rmp64, ENSMUSG00000116827, Phldb2, Cip2a, Cblb, ENSMUSG00000094020, Trmt10c, Senp7, Abi3bp, Tomm70a,
ENSMUSG00000097896, Dcbld2, ENSMUSG00000086827, Or5h23, Nsun3, Vgll3, Rbm11, Usp25, Mir99ahg, E330011O21Rik, 4930478L05Rik, ENSMUSG00000098604, Adamts5, Cct8, B130034C11Rik, ENSMUSG00000055972, Krtap16-3, Hunk, Paxbp1, 4931406G06Rik, Mir6367, Tmem50b, ENSMUSG00000051297, 1810053B23Rik, Mir802,
ENSMUSG00000116846, Gm49617, ENSMUSG00000076304, Gm48979, Gm41505, Gm49907, Mx1, Ripk4, Prdm15, Arid1b, Tmem242, Tagap1, T2, Pde10a, ENSMUSG00000099384, Plg, Airn, Dact2, Gm34510, Phf10, Pdcd2, Gm7177, Gm6712, ENSMUSG00000097379, Zfp229,
Gm49935, Pdpk1, ENSMUSG00000095396, Dnase1l2, Rps2, Snora64, Snora78, ENSMUSG00000090101, Ndufb10, Meiob, Mrps34, Mapk8ip3, ENSMUSG00000117577, Lmf1, Mir3082, Stub1, Pdia2, Rgs11, Luc7l, Gm50007, Gm49773, ENSMUSG00000085846, Tcp11, Gm50238, Def6,
Clps, Gm16195, Cpne5, Gm26885, Gm50250, Glo1, Glp1r, Rsph1, Ndufv3, Cbs, Cyp4f16, Zfp799, Zfp870, Zfp952, Zfp414, Hnrnpm, Kank3, B3galt4, ENSMUSG00000092383, H2-DMb1, H2-Aa, Notch4, Cyp21a2-ps, Ly6g6e, H2-Q6,
H2-Q10, 2300002M23Rik, ENSMUSG00000093921, ENSMUSG00000087443, ENSMUSG00000098716, H2-T22, Gm6034, ENSMUSG00000073405, BC023719, 2410017I17Rik, H2-T7, ENSMUSG00000084750, Rpp21, Gm20452, Gm20454, Trim15, Rnf39, H2-M6-ps, H2-M2, Or14j3, Or10al7, Crisp2, 1700071M16Rik, Slc25a27, Cyp39a1,
Runx2, Spats1, Slc35b2, Gm16172, Polh, Xpo5, Dlk2, Zfp318, Ptk7, Trerf1, Gm49893, Rftn1, ENSMUSG00000044645, Tbc1d5, Plin3, Kdm4b, Rpl36, Crb3, Slc25a23, Tubb4a, Gm11110, Fbxl17, Man2a1, ENSMUSG00000117335, Dlgap1,
ENSMUSG00000097282, Gm49902, Clip4, Dpy30, Slc30a6, Yipf4, Gpatch11, Gm49869, Hnrnpll, Sos1, Thumpd2, Kcng3, Mta3, ENSMUSG00000117446, Srbd1, Gm18832, Epas1, 0610012D04Rik, Gm30794, ENSMUSG00000117486, Msh2, Kcnk12, Fbxo11, ENSMUSG00000092549, Gm6225,
Gm7400, Rab18, Wac, Gm50079, Snrpd1, Zfp521, Dsg2, Zscan30, ENSMUSG00000114511, ENSMUSG00000097363, Stard4, Gm10548, Pkd2l2, Brd8, Kif20a, ENSMUSG00000088059, Mir1949, Snhg4, Slc23a1, ENSMUSG00000091842, Gm50199, Gm50122, ENSMUSG00000117753, Gm50123, ENSMUSG00000046487,
Tmed7, Eif1a, Gm49972, Snx24, Gm37337, ENSMUSG00000087597, C330018D20Rik, ENSMUSG00000073554, Hmgxb3, Slc26a2, Il17b, Gm37774, Sh3tc2, Gm50354, Gm50353, Gm37643, Sec11c, Gm50167, Impa2, Ldlrad4, Rab27b, Mbd2, Smad4, Me2, Ska1,
Acaa2, ENSMUSG00000118294, Katnal2, Pias2, Slc14a1, ENSMUSG00000090451, 4931439C15Rik, ENSMUSG00000118373, Hsbp1l1, Gm50292, Rpl21-ps8, ENSMUSG00000117888, 4930445N18Rik, ENSMUSG00000118060, Gm50416, Gm50404, Gm50307, Gal, Cabp2, Coro1b, Gm50251, Lrfn4, Gm50372, Bbs1, Sart1,
ENSMUSG00000117959, Drap1, AI837181, Gm25432, Fibp, Cfl1, Ehbp1l1, ENSMUSG00000098543, Dpf2, Gm42067, Ehd1, Gm14963, Slc22a12, Kcnk4, Gpr137, Bad, Atl3, Gng3, ENSMUSG00000080659, Gm36913, Fads3, Lrrc10b, Prpf19, Gm336, Gm28935,
Gm8369, Gm38275, Gm45119, Gm45116, Pfpl, ENSMUSG00000091014, Gm50348, Foxb2, Gm22880, Trpm6, ENSMUSG00000047168, Gm3443, Gm50130, Mir1192, Vldlr, Plgrkt, Il33, Sgms1os1, Gm50239, Ifit2, Ifit1bl1, Gm50173, Kif20b, Rpp30, ENSMUSG00000087783,
Exoc6, Rbp4, Lgi1, R3hcc1l, ENSMUSG00000118236, Slc25a28, 1700039E22Rik, ENSMUSG00000100417, Btrc, ENSMUSG00000114673, Fbxw4, 2310034G01Rik, Trim8, Gsto2, Gm30381, Nrap, Casp7, 4930449E18Rik, Gfra1, 1810018F18Rik, Shtn1, Nanos1, Grk5, ENSMUSG00000096578, Gm6020,
Nmt2, Gm36988, Echdc3, Gata3, ENSMUSG00000103321, Il2ra, Fbh1, ENSMUSG00000099246, Mrc1, Gm37437, Nebl, A930004D18Rik, Commd3, Msrb2, ENSMUSG00000083777, Il36a, Cacna1b, Dph7, Tprn, Sapcd2, Entpd2, Phpt1, Rabl6, Camsap1, Dnlz,
ENSMUSG00000086779, Inpp5e, Snora43, Brd3, Tsc1, Ddx31, Gtf3c4, Barhl1, Prrt1b, Pkn3, Endog, Crat, Gm32316, Mir3089, Asb6, Exosc2, Abl1, Gm13427, LOC139307843, ENSMUSG00000050592, Prrc2b, Gm13611, Mir3154, Dnm1, Ciz1,
Ptges2, Gm13412, 6330409D20Rik, Tor2a, Stxbp1, ENSMUSG00000085397, Zbtb34, Pbx3, Or1j21, Arhgap15, Acvr2a, Orc4, Mbd5, Mmadhc, Gm13483, Gm13488, Gm13495, Fmnl2, Acvr1c, Pkp4, Ccdc148, Pla2r1, Dpp4, Gca, Cobll1,
ENSMUSG00000086881, Spc25, Ssb, Mettl5, ENSMUSG00000085735, Dcaf17, Mettl8, Metap1d, ENSMUSG00000064263, Pdk1, ENSMUSG00000085439, Cdca7, Hoxd10, Hoxd1, Ift70a1, Fkbp7, Gm13943, Gm13674, Nup35, Zswim2, Selenoh, Aplnr, Or8h11-ps1, Mir7000, Slc35c1,
Gm27027, Api5, ENSMUSG00000085417, Slc1a2, ENSMUSG00000065683, Caprin1, Them7, Dnajc24, ENSMUSG00000074981, Mpped2, Zfp770, ENSMUSG00000087910, Mir674, 4930412B13Rik, Eif2ak4, Plcb2, Bahd1, Chst14, Ccdc32, Spint1, Gm25857, Mga, AV039307, Ttbk2, Tmem62,
ENSMUSG00000105465, Ell3, Gm22953, ENSMUSG00000081967, Wdr76, Gatm, Sema6d, ENSMUSG00000085797, Nphp1, Mtln, Bcl2l11, Zc3h8, Gm10762, AI847159, Cpxm1, Ubox5, Fastkd5, Slc4a11, Dnaaf9, Cenpb, ENSMUSG00000083879, Ankef1, ENSMUSG00000098486, Macrod2, ENSMUSG00000086450,
ENSMUSG00000082313, Kat14, Pet117, Naa20, Nxt1, Cstdc2, Cst3, Abhd12, Sox12, Tpx2, ENSMUSG00000089499, Asxl1, 2500004C02Rik, Commd7, Gm14215, Ahcy, ENSMUSG00000109877, Ncoa6, Ggt7, Trpc4ap, Gm17581, Cnbd2, Scand1, Norad, Tgif2,
5730471H19Rik, Rpn2, Mroh8, Arhgap40, Lpin3, Sgk2, Gm11454, Gdap1l1, Semg1, Sdc4, Pigt, Cd40, 1700025C18Rik, Slc35h1, Slc13a3, ENSMUSG00000085618, ENSMUSG00000088926, Znfx1, B4galt5, Ripor3, Gm14236, Pard6b, Nfatc2, ENSMUSG00000085949, Rbm38,
Vapb, Dido1, Slc17a9, Fndc11, Tcea2, Gm17806, Gm6236, Myef2l, Lrrcc1, Ca2, Sirpb1a, Cyp7b1, Gm42944, Armc1, Mtfr1, Dnajc5b, Cp, Cpb1, Gm43671, Gm43344, Fndc3b, Pld1, Slc7a14, Zfp639, Mfn1,
Dnajc19, Gm12532, Gm12534, Gm20755, ENSMUSG00000105297, Gm29741, Noct, 4930577N17Rik, Proser1, Supt20, Dclk1, Gm18660, Gm9645, Igsf10, Gm38186, Gm37488, B430305J03Rik, Miso1, Gm26850, Gm37037, ENSMUSG00000103641, Gfm1, Rarres1, ENSMUSG00000103718, Gm37193,
4930589L23Rik, Gria2, Gm42476, Ctso, Crabp2, Nes, Bcan, Rab25, Gon4l, Rusc1, Mir92b, Trim46, Ube2q1, Crtc2, S100a16, S100a8, ENSMUSG00000105819, Sprr1a, Ivl, Them4, Rorc, Tuft1, ENSMUSG00000085250, Cgn, Selenbp1,
Hmgb1-ps5, C920021L13Rik, BC028528, H3c13, Gm22581, Gm42783, Rnf115, Polr3c, Acp6, Hsd3b3, Gm43467, Nr1h5, Gm25009, Bcl2l15, Phtf1, Phtf1os, Ddx20, Gm43328, Gm43329, Gm43331, Rap1a, Gm4540, Gm43709, Kcna3, AI504432,
Gstm6, Gstm3, ENSMUSG00000088185, Gm43435, Lrrc39, Gm42893, Gm43542, Palmd, 4930455H04Rik, 1700061I17Rik, Plppr4, Gm42664, Rwdd3, Gm42929, Mir7657, Usp53, Prss12, Gm9372, Gm42514, Gm43765, Gm16238, Fam241a, 9830132P13Rik, Arhgef38, Manba,
ENSMUSG00000105545, Adh7, Rap1gds1, Pdlim5, Kyat3, Pkn2, Gm43646, Gm43612, Znhit6, ENSMUSG00000105797, Ifi44l, Gm24494, Gm43400, Cryz, Tyw3, Lrriq3, Fpgt, Gm43314, 1810013D15Rik, Cth, Penk, ENSMUSG00000085996, ENSMUSG00000080663, Rbm12b2, Slc26a7,
Cpne3, Wwp1, Faxc, Gm11890, Ndufaf4, Ankrd6, Rragd, Aco1, 4933428C19Rik, B4galt1, Dcaf12, Sigmar1, Vcp, Pigo, Rusc2, Ca9, ENSMUSG00000087142, Fbxo10, ENSMUSG00000088892, Gm829, Gm568, Gm12434, 4930522O17Rik, Mexis, ENSMUSG00000084970,
ENSMUSG00000082111, Ptpn3, Ugcg, Orm3, Rasef, ENSMUSG00000085034, Kdm4c, ENSMUSG00000085482, Ifna13, ENSMUSG00000081784, Gm13273, Ifna4, Wincr1, Gm12602, Izumo3, ENSMUSG00000052767, Gm12708, Cyp2j9, Patj, I0C0044D17Rik, Usp1, Gm12852, Ube2u, Leprot, 8030443G20Rik,
Eps15, Cdkn2c, Faf1, Nasp, Gm25137, Hpdl, Eif2b3, Ptch2, Gm22980, Snord38a, Slc6a9, Dph2, Ipo13, Med8, Szt2, Svbp, Ctps1, Cited4, Gm23540, ENSMUSG00000086443, ENSMUSG00000086153, Heyl, Gm55994, Ndufs5, Mir698,
Rnf19b, 1700086P04Rik, Nhsl3, Gm12967, ENSMUSG00000099322, 1700003M07Rik, Nkain1, Ythdf2, Gm12981, Atp5if1, Themis2, Ppp1r8, Sfn, Pigv, Crybg2, Cnksr1, Extl1, 1700021N21Rik, Nipal3, Il22ra1, Fuca1, Gm24362, ENSMUSG00000085823, Pink1, ENSMUSG00000098364,
Ubxn10, Klhdc7a, Mir2139, ENSMUSG00000086960, Cplane2, Zbtb17, Gm13062, ENSMUSG00000081838, Zfp988, Zfp933, Gm13206, Ubiad1, Dffa, Cenps, Gm13065, Gm13067, ENSMUSG00000082140, Hes3, Nphp4, Tprg1l, Mir429, Mir200a, Ttll10, Gm13648, Rnf223,
Samd11, ENSMUSG00000111895, Cdk6, Mterf1a, Abcb1a, Abcb4, Gm52805, Cd36, Napepld, Psmc2, Dnajc2, ENSMUSG00000096346, ENSMUSG00000088359, Gm43566, ENSMUSG00000096832, ENSMUSG00000106133, Atg9b, Gm22656, Dpp6, Tyms, Selenoi, Zfp513, Ppp1cb, Nicol1, Gm43457,
Slc75a1, Mir3097, Htra3, Gm40318, Zfp518b, Bod1l, Gm42711, Gm42462, Gm42555, Prom1, Tapt1, Gm42984, Gm43321, Sepsecs, Zcchc4, Gm43836, N4bp2, ENSMUSG00000106978, ENSMUSG00000084544, Gm43792, Uchl1, Uchl1os, Gabra2, Dcun1d4, Usp46,
Fip1l1, Lnx1, ENSMUSG00000085657, Gm6116, Chic2, Gm42802, Clock, Gm7467, Srp72, Hopx, ENSMUSG00000087541, ENSMUSG00000107232, Ugt2b34, Slc4a4, Odaph, U90926, Gm6450, Septin11, Gm43173, Cnot6l, Gm43144, ENSMUSG00000045238, ENSMUSG00000089809, Sec31a, 5430416N02Rik,
ENSMUSG00000098711, ENSMUSG00000098793, Gm42690, Arhgap24, Gm43855, ENSMUSG00000106438, Lrrc8d, ENSMUSG00000099061, Gm29464, Gm26692, ENSMUSG00000105421, Mtf2, Slc26a1, Zfp1007, Golga3, ENSMUSG00000086247, Gm42778, Gm43353, Mir7229, Gm43335, Gm43336, Ung, Cox6a1, ENSMUSG00000107288, ENSMUSG00000086849,
Gm43637, Hrk, Gm43274, Slc8b1, Gm42917, Gm15547, Gm38102, Setd1b, Mlxip, Gm43813, Clip1, Gm43797, Kntc1, Rsrc2, ENSMUSG00000105875, Gm37939, Ddx55, Ncor2, ENSMUSG00000104932, Dhx37, Glt1d1, Sfswap, ENSMUSG00000104873, Mrps17, Vkorc1l1,
Gm43482, Gm43019, Mir7228, Rfc2, Cldn4, Prkrip1, Muc17, Pop7, 9130604C24Rik, ENSMUSG00000029720, Nyap1, Pilrb2, ENSMUSG00000089783, Gm43645, Cox19, Tmem184a, Gm43195, Rnf216, Zfp316, BC030343, Aimp2, ENSMUSG00000079109, Flt1, ENSMUSG00000106733, Gm15408,
Gm15411, Hsph1, Stard13, ENSMUSG00000106734, Gng11, Casd1, Gm44424, Asb4, Gm20619, Glcci1, Ica1, Nxph1, Thsd7a, 1700016P04Rik, Samtor, Foxp2, Gm29591, Cftr, Wnt16, Slc13a1, Arf5, Flnc, Tspan33, Smkr-ps, Cpa1,
Copg2, ENSMUSG00000085321, Mir29b-1, Mir29a, Gm43800, Gm14532, Mkln1, Mkln1os, Bpgm, Cald1, Ift56, Tas2r137, 1810009J06Rik, Gm2663, Trbv2, Try5, Prss2, Epha1, Gm44141, Gimap5, Pals2, Gm26289, ENSMUSG00000085412, Hoxa5, Hoxa3,
Gm28308, Plekha8, Gm24230, Ggct, Kbtbd2, ENSMUSG00000108080, Vmn1r8, ENSMUSG00000107627, Pyurf, Gm20674, Gm25260, Il23r, Tacstd2, ENSMUSG00000104819, Igkv17-127, Krcc1, Mir8112, Mrpl35, Gm45051, Gm38114, Suclg1, Mrpl19, Hk2, Aup1, Htra2,
Lbx2, Wbp1, Gm44287, Mob1a, Actg2, ENSMUSG00000107926, Spr, Mir705, Alms1, ENSMUSG00000040078, Add2, Tia1, Asprv1, Gmcl1, Gfpt1, ENSMUSG00000108118, Hmces, Gm26636, Eefsec, ENSMUSG00000107561, Gm44207, Gm43903, Klf15, Aldh1l1, Iqsec1,
Gm44278, Gm45218, Gm45217, Gm45828, Nr2c2, Rbsn, Prickle2, ENSMUSG00000097462, Lrig1, Suclg2, Tmf1, Gm6681, Gm33201, ENSMUSG00000097834, Gm44169, Gm7946, Lmcd1, Thumpd3, Gm43868, Rpusd3, Atp2b2, Mkrn2os, Mbd4, Ift122, Plxnd1,
Zfand4, Dcp1b, Gm16199, Atp6v1e1, Klrg1, M6pr, Phc1, Slc2a3, Mir7231, Clec4a3, Clec4a4, Clec4n, Gm43971, C1ra, Gnb3, Iffo1, Pzp2, Klrb1a, BC035044, BC064078, Gm44000, Clec1b, Klrk1, Gm44828, Ybx3,
ENSMUSG00000108263, 4933406J09Rik, Gpr19, 2810454H06Rik, Fam234b, Gsg1, Gm44106, Pik3c2g, Recql, Golt1b, Spx, Sult6b2, Sox5os4, ENSMUSG00000083962, Bhlhe41, Itpr2, Bmal2, Gm44022, Etfbkmt, Gm21814, Gm44151, Ndufa3, Tfpt, Prpf31, ENSMUSG00000108712,
Ptprh, Ppp6r1, Gm44878, Tmem150b, Gm24537, Gm36371, ENSMUSG00000109080, Zfp582, Zfp606, Zfp329, Zfp324, Zbtb45, Sae1, Gm45510, Tmem160, Ppp5c, Mypop, Sympk, Six5, Fbxo46, Gipr, Gm25134, ENSMUSG00000089636, ENSMUSG00000097266, Gemin7,
Lncob1, Zfp526, Bckdha, Exosc5, ENSMUSG00000108415, Numbl, ENSMUSG00000084974, Zfp780b, Gmfg, Sirt2, Nfkbib, Gm44699, Kcnk6, Zfp84, Zfp74, Tbcb, Polr2i, Arhgap33, 2200002J24Rik, Gapdhs, Gm12783, Gm12778, Cep89, Faap24, Ankrd27,
Rgs9bp, Zfp507, E130304I02Rik, Gm30684, Zfp939, ENSMUSG00000046372, Gm44573, 2310016G11Rik, Bcl2l12, Snord35b, Kcna7, Nucb1, Izumo1, ENSMUSG00000110357, Dbp, Grwd1, ENSMUSG00000110020, Tmem143, Syngr4, Gm45486, Tph1, ENSMUSG00000110416, Misfa, Gm37613, Nav2,
Peg12, 1810049I09Rik, Gm23042, Asb7, Gm44669, Igf1r, Pgpep1l, ENSMUSG00000109524, Gm28744, Fam174b, ENSMUSG00000091890, ENSMUSG00000087896, Mfge8, Gm37608, LOC118567517, Gm45203, Sema4b, Hddc3, Man2a2, Crtc3, Iqgap1, Zfp592, Gm44899, Pde8a, Cpeb1,
Homer2, Gm45088, Mex3b, ENSMUSG00000109383, Mesd, Gm49493, Gm22177, Fzd4, Prss23, Eed, E230029C05Rik, ENSMUSG00000062235, Sytl2, Tenm4, Map6, Xrra1, Spcs2, Gm37716, Inppl1, Or52a5, Or51i1, Olfm5, Trim34a, Gm5901, Cavin3,
Gm45667, Gvin4, Cyb5r2, Gm25636, Zbed5-ps, Gm45017, ENSMUSG00000108359, Nucb2, Gm44652, Itpripl2, Tmc7, Gm45236, Ldaf1, Gm15774, ENSMUSG00000109036, Scnn1g, Kdm8, Il4ra, Sbk1, Tufm, Sgf29, 2510046G10Rik, Sez6l2, Asphd1, Pagr1b,
AI467606, Zfp553, Dctpp1, Zfp768, Zfp764, Zfp689, B130055M24Rik, Gm22809, Wdr11, 2310057M21Rik, Lhpp, Edrf1, Dhx32, Ebf3, Rpl21-ps13, Mtg1, Pkp3, Ptdss2, Tmem80, Eps8l2, Krtap5-4, Gm38321, ENSMUSG00000099240, Tnfrsf26, E230032D23Rik,
LTO1, Bc1, Ccnd1, Pnpla6, ENSMUSG00000087876, Gm36956, Gm44799, Gm44714, ENSMUSG00000110245, Rab20, Cars2, Gm45592, Atp11a, Gm15347, Mir1968, Upf3a, Coprs, Defb52, Ckap2, Ap3m2, ENSMUSG00000054822, Gm30692, Tcim, ENSMUSG00000109237, Plekha2,
Tacc1, Plpp5, Ddhd2, Gm17484, 1700047A11Rik, Rnf170, Hook3, Gm45692, Thap1, Gm31898, 2310008N11Rik, Adgra2, Unc5d, Gm45817, Ppp1r3b, Gm45469, Eri1, Dlc1, Tusc3, ENSMUSG00000109789, Adam25, Triml2, Fat1, ENSMUSG00000110409, Tlr3,
Gm45542, Stox2, Rwdd4a, Spata4, ENSMUSG00000089708, ENSMUSG00000109899, ENSMUSG00000110514, Gm10033, Pbx4, Cilp2, Isyna1, Iqcn, ENSMUSG00000100691, ENSMUSG00000020887, Aprt-ps, Niban3, Unc13a, Zfp709, Zfp882, Rab8a, Gm16091, Klf2, Nwd1, Slc10a7, Rbmxl1,
Il15, Ndufb7, Gm18001, Gm45778, Trmt1, Syce2, Mast1, Get3, Gm45317, ENSMUSG00000110386, 4921524J17Rik, 1700051O22Rik, Neto2, Mir8109, Lonp2, ENSMUSG00000098534, Cnep1r1, ENSMUSG00000062704, Tent4b, Ces1e, ENSMUSG00000110534, Gnao1, Gm30606, Mt4, Mt1,
Slc12a3, Gm15889, Dok4, Gm31036, ENSMUSG00000110661, Cklf, ENSMUSG00000110642, Gm24629, Agrp, Psmb10, Slc7a6os, Prmt7, Zfp90, Tango6, Sntb2, Cog8, Nip7, Wwp2, Gm45900, Zfhx3, Zfp612, Gm22827, Mon1b, 4933408N05Rik, Gm23677,
Sdr42e1, ENSMUSG00000110453, Cotl1, Fbxo31, Klhdc4, ENSMUSG00000077421, Gm37497, Banp, Gm27011, Mvd, Cdk10, ENSMUSG00000097637, Gm45865, ENSMUSG00000089745, Arv1, Ttc13, Pcnx2, A730098A19Rik, Kcnk1, Tarbp1, Gm32856, Casp12, Gpr83, Med17, Or7g17,
Or7g23, Gm24067, Icam4, Gm47079, Slc44a2, Gm39302, Mir199a-1, AB124611, Mir1946b, Spc24, Rab3d, Zfp653, Gm16845, Gm49318, Ecsit, Elof1, Gm48272, Arhgap32, Gm39317, ENSMUSG00000110774, ENSMUSG00000066771, ENSMUSG00000094676, Robo3, Siae, Spa17,
Tbrg1, Or8b4, Or8g51, Or8b55, Scn3b, Gm48710, ENSMUSG00000110981, Sorl1, ENSMUSG00000110808, Gm30373, Mfrp, C2cd2l, Dpagt1, ENSMUSG00000060380, Gm47204, Gm47232, Arcn1, Kmt2a, Tmprss4, A830035O19Rik, Gm47544, Bud13, Gm47197, Nxpe4, Nnmt,
Ttc12, Cryab, Hspb2, Gm25558, Pou2af2, ENSMUSG00000099213, Exph5, Acat1, Cul5, Gm16124, Rab39a, Gm48292, Dnaja4, Ube2q2, Gm37842, Gm36940, ENSMUSG00000074284, Cox5a, Cd276, Uaca, Dis3l, Pif1, Ppib, Herc1, ENSMUSG00000074232,
ENSMUSG00000089450, Gm18587, Gm27152, Rfx7, 4930509E16Rik, Myo5a, Tinag, ENSMUSG00000098370, Gm47430, Cox7a2, Irak1bp1, ENSMUSG00000111839, Gm39384, Ttk, 4930554C24Rik, Dop1a, Syncrip, Gm26461, Gm23707, Gm26423, ENSMUSG00000111666, Gm5370, ENSMUSG00000065346, Tfdp2, Lrrc78,
Gm47147, Mrps22, Pik3cb, Slc35g2, Cep63, Anapc13, Gm47427, Slco2a1, ENSMUSG00000100346, Atp2c1, Rpl29, Tmem115, Zmynd10, Ifrd2, Gm16343, Gnat1, Nckipsd, Gm42432, Smarcc1, Cspg5, Kif9, Klhl18, Prss46, Als2cl, Tmie,
Lrrc2, Gm7780, Cmtm8, Xylb, Xirp1, Eif1b, D830035M03Rik, ENSMUSG00000111720, ENSMUSG00000110730, Ctnnb1, Trak1, Cck, Sec22c, Nktr, Ccdc13, Gm47128, Gm47136, Tmem158, Bcor, 1810030O07Rik, Gpr34, Gm5383, Mir221, Mir222, Jade3,
Usp11, Il13ra1, Akap17b, Upf3b, ENSMUSG00000080942, Lamp2, C1galt1c1, Ocrl, Zfp280c, Enox2, Rap2c, ENSMUSG00000086173, Pabir2, Map7d3, Htatsf1, Zfp92, Gm26726, Dusp9, Bcap31, Abcd1, Gm25226, ENSMUSG00000064981, ENSMUSG00000106312, Mir7673, Zc4h2,
Msn, Ophn1, Pja1, Foxo4, Gm14860, Rlim, Fnd3c2, Chmp1b2, Tent5d, Srpx2, Rpl36a, Nxt2, Gm8202, Amot, Il13ra2, Gnl3l, ENSMUSG00000081222, Adgrg2, Rs1, Txlng, Syap1, Siah1b, Cltrn, Pir, Piga,
Mospd2

Transcription factor: Atf3 (activating transcription factor 3)
